Organism: Homo sapiens
Source: Enrichr library Rare Diseases AutoRIF ARCHS4 Predictions
Set type: genes associated with a disease
Resource: https://amp.pharm.mssm.edu/geneshot/

Genes (200):
ABCC1, ACOD1, ADGRE2, ADORA2A, ADPRH, AIF1, AMPD3, AP5Z1, ARHGAP31, ARHGDIB, ARHGEF2, ARID5A, ARPC1B, BCL3, BST2, CAPZB, CARD19, CAVIN1, CCL3, CCL3L1, CCL3L3, CCR5, CCRL2, CD274, CD4,
CD40, CD68, CDC37, CEBPB, CH507-9B2.1, CHST11, CLCF1, CMPK2, CREG1, CSRNP1, CTSZ, CXCL2, CXCL3, CXCL8, CYBA, DHX58, DPP7, DUSP2, EGFL7, EHD1, ELF4, ELL, EMILIN2, EMP3, ETS2,
FCGRT, FERMT3, FOSL2, FPGS, GBP2, GNA15, GNAI2, GPR132, GPR84, GPX1, GRAMD1A, GRN, HCK, HCLS1, HELZ2, HLA-DRB1, HLA-E, ICAM1, IER3, IFIH1, IL10, IL10RA, IL15RA, IL1B, IL1RN,
IL27, IL6, IRAK2, IRF5, IRF7, KCNN4, KMO, LAPTM5, LCP2, LGALS9, LILRB2, LILRB4, LYN, MACROH2A1, MAN2B1, MAP2K3, MAPKAPK2, MBOAT7, MGAT1, MMP19, MOB3C, MSC, MYD88, MYO1G, MYO9B,
NCF4, NFKB1, NFKB2, NFKBIE, NINJ1, NIPAL4, NR1H2, NRROS, NUCB1, OASL, OGFR, OSCAR, PARVG, PDGFB, PECAM1, PFKFB3, PIK3R5, PILRA, PIM3, PLAUR, PLEK, PLEKHM2, PLEKHO1, PLXND1, PML,
PNRC1, PPP1R18, PSTPIP2, PTGS2, PTPN1, PTPN6, RAB35, RAB5C, RAB7B, RAC2, RASSF5, RELB, RFTN1, RHOG, RIN3, RIPK1, RNF19B, SBNO2, SCARF1, SDF4, SERPINB2, SERPINB8, SHKBP1, SIGLEC1, SIPA1,
SIRPA, SLAMF7, SLC15A3, SLC2A6, SLC43A3, SMIM3, SOCS1, SOCS3, SPHK1, SPSB1, SQOR, SRC, STAT5A, STAT6, STING1, STK40, STX11, STXBP2, TAGLN2, TALDO1, TAP1, TBXAS1, TFEC, TGFB1, TICAM1,
TLN1, TMBIM1, TNFAIP2, TNFRSF1A, TNFRSF1B, TNFSF13, TNFSF9, TNIP1, TNIP3, TOM1, TPP1, TRAF1, TRIM25, TRIP10, TRIR, TSPO, TWF2, UBA7, UNC13D, UNC93B1, VASP, VAV1, WDR1, ZC3H12A, ZYX

Set: Abdominal cystic lymphangioma
